Organism: Mus musculus
Source: miEAA, GO Annotations indirect mature

microRNAs (1):
mmu-miR-3074-2-3p

microRNA set: negative regulation of calcium ion import into sarcoplasmic reticulum (GO:1902081)
